Gene list: ALL-310 genes
Species: Homo sapiens
Database: Enrichr library Enrichr Users Contributed Lists 2020
Set type: gene lists contributed by users
Resource: https://maayanlab.cloud/Enrichr

Genes (270):
CLMP, SLC25A21, OR52B4, LRRTM3, OR5K2, PCDHA2, DCX, ITGB6, CLDN10, EXOC3L2, SCN1B, LYPD1, KCTD14, PNCK, LMO1, KDR, CYP4A22, SUSD4, GRAP2, SLC14A1, USP17L11, DLGAP3, OPN1MW2, ROBO2, NPHP1,
CCDC83, PCDHAC1, SEC14L5, TACR1, TRPM3, ALDH3B2, FOLR2, SLC17A6, USP17L5, RAB40AL, AUTS2, USP17L28, TSHR, HTRA4, KRTAP5-2, USP17L25, ENTPD3, ELOVL6, PRB4, GALR1, UPK1A, DNMT3L, SCT, PABPC4L, WNT16,
ADAM20, OPN1MW3, PDE10A, AMHR2, PRH2, ADAMTSL3, USP17L4, USP17L29, USP17L27, TNFSF12, F2RL1, ABCD2, PRSS2, CLDN24, OR4F17, PDCD1, SLN, FAM78B, RHO, USP17L30, CYP2C18, FGF6, HTR1B, SCRG1, CC2D2B,
IGDCC4, IL13, NCAN, CRYAB, DGKK, IL12A, ACTN3, ENPEP, USP17L17, RAB40A, PRB3, VIL1, CRIP3, SYBU, ZNF880, MCF2L, POU5F2, CTLA4, STRA8, TEX19, USP17L12, VN1R5, FER1L5, DKK4, TNFSF12-TNFSF13,
EPGN, USP17L3, RPL3L, SLC6A3, SYCP3, ALPK2, PRH1, ARL13A, NHLH2, CDKL2, OR2Y1, GPA33, DOC2B, GPR52, UBL4B, CYP11A1, GPR42, HTR6, USP17L21, PRSS37, GATA1, ROS1, IGSF11, PRODH, C1QL4,
FAM186A, ST8SIA6, ZG16B, FAM171A1, FOLR3, MYADML2, REG4, KRTAP5-10, UTF1, NOS1, ZBP1, ABLIM1, GDF9, TMEM190, AKAP3, VN1R17P, PRSS55, KRTAP5-7, TMEM114, MCAM, LYPD6, SIRPD, ITGA8, EXOC3L1, TLR5,
FAM47E, RHEBL1, TTBK1, CACNG4, ENPP2, TMSB15A, NEBL, ZP2, NGFR, SLC6A9, WNT4, CAND2, P2RX6, PRSS1, USP17L20, PRSS3P2, NR0B2, WDR17, USP17L7, TMC7, CRP, USP17L6P, MRC1, OPN1LW, SYNDIG1L,
RNF151, PRB2, OR4F5, FOXG1, RAB40B, GSTM1, PROK1, OR1L8, USP17L13, USP17L22, GLDN, HAS1, USHBP1, TOX, KLK14, USP17L1, CLDN25, USP17L2, SLC38A8, FGF14, NLRP9, CNTFR, COL9A3, MT2A, OR5K1,
SMO, DGAT2L6, OR2A2, GLT1D1, GSTM5, DUOXA1, USP17L19, MID1, SHBG, PRKCG, IGLON5, ANGPTL1, KCTD16, PLCXD2, CCR8, PRSS3, SPDYE4, DDR2, KCNK10, PCDHA11, FCRL2, ANKRD34C, ZNF385C, MT1X, USP17L18,
SLC6A11, OPN1MW, USP17L10, USP17L8, OR13A1, USP17L15, USP17L26, HOXB9, USP17L24, SLC25A2, CDH19, DNAJB8, RNF183, CNTN5, FAM47E-STBD1, CHRM1, FFAR3, TSTD1, CCDC148, ABI3BP, PPP1R9A, PRSS35, HAND1, P2RX2, CYP4A11,
OR4C6, KCNJ10, INSRR, TMEM132E, SLC12A1, DENND2A, PLAC1, CLEC1A, CFH, JPH4, DCT, PRB1, RIPPLY2, AMTN, GDPD2, LAMC3, CLDN3, OR4F4, FCRL1, LIPC
